Organism: Homo sapiens
Source: Enrichr library ARCHS4 Kinases Coexp
Set type: genes whose expression correlates most with the named gene across public RNA-seq samples
Resource: http://amp.pharm.mssm.edu/archs4

Genes (299):
ABL1, AC004987.9, AC130709.1, ACIN1, ACTL7B, ACTN1, ACTRT2, ADAM33, ADAMTS2, ADAMTS7, ADGRA2, AFAP1, AGRN, AMOTL2, AP2A1, APP, ARFGAP1, ARHGAP35, ARHGEF17, ARSI, BCAR1, BMP1, BPIFA3, C10orf62, C16orf82,
C20orf141, C20orf173, C21orf140, C2orf78, C3orf22, CABS1, CALR, CALR3, CAPZA3, CARM1, CAVIN1, CCDC185, CCDC188, CCDC196, CCDC54, CCDC63, CD151, CD248, CD276, CDC42BPB, CDH11, CEMIP, CFAP144P1, CHPF, CKAP4,
CLIC4, CNOT12, COL12A1, COL16A1, COL18A1, COL1A1, COL1A2, COL3A1, COL4A2, COL5A1, COL5A2, COL6A1, COL6A2, COL6A3, CPZ, CREB3L1, CST13P, CTA-246H3.8, CUL7, DAG1, DBN1, DDR2, DNAJB8, DOCK1, DRICH1,
DUSP21, EFEMP2, EHD2, EIF4G1, EMILIN1, EPHB4, ETNK2, EVC, EVX2, EXT1, EXT2, FAM187B, FAT1, FBLN2, FBN1, FLNA, FN1, FNDC8, FRMD6, FSCN1, FSTL1, FZD2, GALNT2, GANAB, GARIN1B,
GARIN3, GARIN5B, GARIN6, GAS6, GOLGA6B, GOLGA6C, GOLGA6D, GOLGA6L10, GOLGA6L3P, GOLGA6L7, GPC1, GPR176, GTF2IP12, GTF3C1, GTSF1L, H1-7, H1-9P, HDLBP, HOMER2P1, HOMER2P2, HYOU1, IGFBP4, IQCF4P, IRS1, ITGB1,
ITGB5, KANK2, KDELR1, KIF2B, KIRREL1, LAMA5, LAMB1, LAMB2, LAMC1, LELP1, LLGL1, LMNB2, LMNTD2, LOXL1, LOXL2, LRP1, LTBP1, LTBP2, LZTS2, MARVELD1, MEGF8, MEX3D, MFGE8, MMP14, MMP2,
MRC2, MRGPRF, MXRA5, MXRA8, MYH9, MYL9, MYO1C, MYOF, NACC1, NDST1, NFATC4, NFE2L1, NIBAN2, NID1, NID2, NOMO1, NT5DC2, OBSL1, OR2H1, OR7E101P, OSMR, P3H1, P3H3, P4HA2, P4HB,
PAMR1, PARVA, PCOLCE, PCSK4, PDGFRB, PLOD1, PLXNA1, PLXNB2, POFUT2, PPP1R2C, PRM1, PRM2, PRM3, PRR30, PRRC2A, PTPRS, PTPRU, PXDN, QSOX1, RAB11FIP5, RAD23B, RAI14, RANGAP1, RHBDF1, RNF148,
RNF151, RP11-100G15.12, RP11-104H15.12, RP11-114H24.2, RP11-1379J22.7, RP11-244K5.6, RP11-24M17.5, RP11-266L9.3, RP11-384K6.6, RP11-402G3.5, RP11-403F21.4, RP11-404K5.2, RP11-457D20.2, RP11-483E23.2, RP11-486O13.5, RP11-526D8.7, RP11-527L4.9, RP11-566K19.5, RP11-613H2.1, RP11-727F15.14, RP11-798K23.3, RP11-91K8.4, RP11-98J23.1, RP13-254B10.1, RP5-860F19.8,
RRBP1, SCARF2, SEC61A1, SELENON, SEPTIN10, SEPTIN4, SERPINH1, SH3BP4, SH3PXD2A, SHC1, SLC12A4, SLC39A7, SND1, SNX33, SORBS3, SOX30, SPACA4, SPATA20, SPATA3, SPATA31A1, SPATA31C1, SPATA31C2, SPATA31D1, SPATA31D4, SPATA31D5P,
SPATA31E1, SPATA31F1, SPATA31F2P, SPEM1, SPEM2, SPINDOC, SPPL2C, SRRM5, STPG3, SYDE1, TAGLN, TAOK2, TBATA, TBC1D16, TBC1D28, TBC1D3G, TEAD2, TEAD3, TEX44, THBS2, TIMP2, TMCO5B, TMEM184B, TMEM191C, TMEM63B,
TNP1, TNP2, TPM4, TPPP2, TRAF7, TRAM2, TRIM17, TRIM28, TRIM42, TSPAN9, TSSK1B, TSSK2, TSSK6, TTLL8, TWIST2, TXNDC2, U51561.1, UBFD1, UBL4B, VASN, VAT1, YAP1, ZBTB47, ZC3H7B

Set: PTK7 human kinase ARCHS4 coexpression
